# abnormally localised dorsal fin

Organism: Xenopus laevis
Source: Xenbase phenotype annotations

An abnormally localised dorsal fin.

Genes whose perturbation gives this phenotype (2):
- bmpr1b.S (bone morphogenetic protein receptor type 1B S homeolog): morpholino injection PMID:26780949
- bmpr1b.L (bone morphogenetic protein receptor type 1B L homeolog): morpholino injection PMID:26780949

Identifier: XPO:0126997
Synonyms: abnormal position of dorsal fin
